Organism: Homo sapiens
Source: miEAA, NPInter mature

microRNAs (6):
- hsa-miR-20b-3p
- hsa-miR-93-3p
- hsa-miR-106b-3p
- hsa-miR-519d-3p
- hsa-miR-526b-3p
- hsa-miR-106a-3p

microRNA set: NONHSAG029991
